PMC6305442-Table 1.docx-0-STAT3 STAT3
Homo sapiens, Enrichr library Rummagene transcription factors

Study: PMC6305442
Set type: gene sets mined from supplementary tables of open-access papers
Resource: https://rummagene.com/

Genes (33):
- TMC8 (transmembrane channel like 8)
- XIAP (X-linked inhibitor of apoptosis)
- STXBP2 (syntaxin binding protein 2)
- WIPF1 (WAS/WASL interacting protein family member 1)
- TRAF3 (TNF receptor associated factor 3)
- TNFRSF13B (TNF receptor superfamily member 13B)
- STAT5B (signal transducer and activator of transcription 5B)
- TERT (telomerase reverse transcriptase)
- ZBTB24 (zinc finger and BTB domain containing 24)
- STX11 (syntaxin 11)
- ZAP70 (zeta chain of T cell receptor associated protein kinase 70)
- UNG (uracil DNA glycosylase)
- TLR3 (toll like receptor 3)
- WAS (WASP actin nucleation promoting factor)
- STK4 (serine/threonine kinase 4)
- TAP2 (transporter 2, ATP binding cassette subfamily B member)
- BIRC8 (baculoviral IAP repeat containing 8)
- TINF2 (TERF1 interacting nuclear factor 2)
- TNFRSF1A (TNF receptor superfamily member 1A)
- TAPBP (TAP binding protein)
- STAT5A (signal transducer and activator of transcription 5A)
- UNC93B1 (unc-93B1 regulator of TLR signaling)
- TYK2 (tyrosine kinase 2)
- NCOR2 (nuclear receptor corepressor 2)
- TICAM1 (TIR domain containing adaptor molecule 1)
- UNC13D (unc-13 homolog D)
- UNC119 (unc-119 lipid binding chaperone)
- VPS13B (vacuolar protein sorting 13 homolog B)
- TBK1 (TANK binding kinase 1)
- TNFRSF13C (TNF receptor superfamily member 13C)
- TAP1 (transporter 1, ATP binding cassette subfamily B member)
- TBX1 (T-box transcription factor 1)
- TMC6 (transmembrane channel like 6)
